# hsa-miR-590-5p

Organism: Homo sapiens
Source: Harmonizome dataset TargetScan Predicted Conserved microRNA Targets
Set type: microRNA
Association: target gene-microRNA associations predicted using conserved miRNA seed sequences
Measurement: association by computational motif search

Genes (306):
PELI1, SKI, PBRM1, CRYBG2, ST3GAL6, GATAD2B, FGF18, ZNF367, IL12A, LRRC57, RECK, CCL20, GLIS2, GRAMD2B, MSH2, YOD1, VCL, SCML2, CSRNP3, ADGRG2, RMND5A, ST6GAL1, PIKFYVE, PCSK6, CCL1,
SLC30A10, SMAD7, SOX5, C17orf75, STAG2, SPRY1, PTPN20, PLEKHA1, PDCD4, TGFBI, CNKSR2, UBE2D3, GID4, MATN2, KDM7A, LATS1, TNFRSF11B, PFKM, UBR3, ARHGAP24, BEST3, SLC35F6, FRS2, ARMCX1, LCOR,
PDZD2, SLC8A3, TIAM1, AP1AR, CLHC1, KLF3, MRPL9, RAB11A, ELF2, PTPN9, PCBP1, LRP6, JPH1, BRWD1, MEIS1, SRL, FASLG, CD69, FAM13A, CHD7, NFIB, ACVR1C, KRIT1, LCORL, FAM3C,
SNX29, NTF3, MBLAC2, TOPORS, CASKIN1, BCL7A, JAG1, PITX2, BMP3, PTPN14, TBX2, SPRY2, ARHGAP31, STK38L, PCBP2, RBPJ, RHOB, GLCCI1, TRAPPC8, RPRD1A, ZSWIM6, ASPN, WWP1, NELL2, KLHL42,
ARHGAP32, BMPR2, LANCL1, PAIP2B, MTMR12, CHIC1, TET1, KCNK10, FMN1, TNPO1, PER2, PLAG1, PHF14, RASGRP1, CPEB3, XKR8, XKR6, MSX1, CHL1, WNK3, SESTD1, SASH1, CCR7, TNRC6B, CBX4,
TNKS, CADM1, KLF5, BOLL, S100A10, ZNF704, STAT3, KLHL15, SLC10A7, MRPL49, OSR1, RFFL, SMARCD1, ZNF217, ASF1A, MICALL1, MYCL, DCAF7, RAB22A, EPHA4, SEZ6L, DLGAP1, NFAT5, MAP2K3, SRSF3,
ARHGEF12, PPP1R3B, BTG2, UQCRB, TAGAP, SATB1, HSDL2, GTPBP1, RAVER2, MAPK10, FBXO11, OLR1, SOX2, LEMD3, MCTP2, PAN3, ZFP36L2, MAP3K1, MSL1, CEP68, LIFR, DLX2, EHD1, ALX1, NBEA,
MPRIP, MINDY2, GLYR1, AGO4, FHDC1, ADNP, FAM107B, SOX7, PPARA, SC5D, ATPAF1, NFIA, MEF2C, BAHD1, MARCHF5, SPART, POM121C, ABCD2, AP4E1, POM121, DUSP8, AP3M1, DAG1, ESM1, KLF6,
GAB1, FBXO28, BCL11B, CCL22, SLC7A6, KIAA1549, RASA1, RBMS3, KCNT2, TGFBR2, RP2, BRD2, SESN1, RAB6A, KBTBD6, EGR3, CNTFR, ZCCHC3, GNG12, PGRMC2, SLC2A4RG, ZYG11B, AIF1L, LMBR1, ROBO2,
MBNL1, GXYLT1, COL4A1, STK40, SECISBP2L, ITGB8, CREB5, PPP3CA, BCL2, BCL11A, MBNL3, IL6R, TSC1, CREBRF, SOX6, PRP4K, EIF1AX, ARHGEF26, DCUN1D3, RGS7BP, CREBL2, HNRNPU, CDC25A, THRB, ACVR2A,
THBD, PIK3R1, TMEM260, SETD1B, DNAJA2, BRWD3, CNOT6, TIMP3, TRIM33, FGD4, CUX1, NPAS3, FOXP2, ALX4, PRKCE, RPS6KA3, UBN2, SNTB2, RALGPS2, SOCS6, YAP1, TLK2, SNX19, IFFO2, MTAP,
ERG, KCNA1, DNAJC16, MEGF9, UNC80, SCRN1, TNS1, TGFB2, TRPM7, SPPL3, GABRB2, HYCC2, PRRG4, KPNA4, TMEM132E-DT, PURB, PAG1, FGF1, SPRY4, BNC2, CDK6, NR2C2, KLF12, STRN, PTGR3,
PI15, ZFTA, ZBTB47, EIF4EBP2, PTCH1, TENM4

Link: http://www.targetscan.org/cgi-bin/targetscan/vert_70/targetscan.cgi?mirg=hsa-miR-590-5p
